# cckbr

Organism: Homo sapiens
Source: Harmonizome dataset GeneRIF Biological Term Annotations
Set type: biological term
Association: gene-biological term associations from literature-supported statements describing functions of genes
Measurement: association by literature curation

cholecystokinin B receptor. This gene encodes a G-protein coupled receptor for gastrin and cholecystokinin (CCK), regulatory peptides of the brain and gastrointestinal tract. This protein is a type B gastrin receptor, which has a high affinity for both sulfated and nonsulfated CCK analogs and is found principally in the central nervous system and the gastrointestinal tract. A misspliced transcript variant including an intron has been observed in cells from colorectal and pancreatic tumors. [provided by RefSeq, Jul 2008] (NCBI Entrez Gene Database, 887)

Genes (6):
BCL2, CCKAR, CCKBR, MIR138-2, MIR148A, MIR488
